Small Face
Homo sapiens, Harmonizome dataset DisGeNET Gene-Phenotype Associations

A face that is short (HP:0011219) and narrow (HP:0000275). (Human Phenotype Ontology, HP_0000274)

Link: https://www.disgenet.org/browser/0/1/0/C1855538
Set type: phenotype
Association: gene-phenotype associations curated from genetic association studies
Measurement: genetic association by data aggregation from genome-wide association and other genetic association studies

Genes (10):
- B3GAT3 (beta-1,3-glucuronyltransferase 3)
- B4GALT7 (beta-1,4-galactosyltransferase 7)
- CHST3 (carbohydrate sulfotransferase 3)
- DDX11 (DEAD/H-box helicase 11)
- FGFR3 (fibroblast growth factor receptor 3)
- FLNA (filamin A)
- GHR (growth hormone receptor)
- INSR (insulin receptor)
- SOX9 (SRY-box transcription factor 9)
- TBR1 (T-box brain transcription factor 1)
